# GO0031694 alpha 2a adrenergic receptor binding

Organism: Homo sapiens
Source: miEAA, miRWalk GO mature

microRNAs (6):
- hsa-miR-181a-5p
- hsa-miR-193b-3p
- hsa-miR-335-5p
- hsa-miR-484
- hsa-miR-877-5p
- hsa-miR-92a-3p
